adenylate cyclase-activating G protein-coupled bile acid receptor signaling pathway
Danio rerio, Gene Ontology annotations

An adenylate cyclase-activating G protein-coupled receptor signaling pathway initiated by a ligand binding to a bile acid receptor on the surface of the target cell, and ending with the regulation of a downstream cellular process.

Identifier: GO:0038184
Parent terms: is a cell surface receptor signaling pathway; is a adenylate cyclase-activating G protein-coupled receptor signaling pathway; is a bile acid signaling pathway
Aspect: biological process
Evidence codes: IBA biological aspect of ancestor

Genes annotated directly (1):
- gpbar1 (G protein-coupled bile acid receptor 1): involved in, IBA
